Organism: Caenorhabditis elegans
Source: WormEnrichr library Phenotypes WormBase 2018
Set type: genes associated with a phenotype

Genes (9):
- eat-4 (Major facilitator superfamily (MFS) profile domain-containing protein;putative vesicular glutamate transporter eat-4)
- fab-3
- cat-4 (GTP cyclohydrolase 1)
- fab-2
- fab-1
- mdf-2 (HORMA domain-containing protein;Mitotic spindle assembly checkpoint protein MAD2A)
- fab-4
- cat-1 (Major facilitator superfamily (MFS) profile domain-containing protein)
- mod-1 (Serotonin-gated chloride channel mod-1)

Gene set: foraging hyperactive WBPhenotype:0000237
